Organism: Arabidopsis thaliana
Source: Gene Ontology annotations
Aspect: biological process
Evidence codes: IMP mutant phenotype

Genes annotated directly (1):
- RBP31 (31-kDa RNA binding protein): acts upstream of or within, IMP PMID:23110894

Further genes annotated to more specific terms (27):
AT1G01760, AT1G32580, AT1G53260, AT1G72530, AT1G73530, AT3G02330, AT3G11460, AT3G14330, AT3G20730, AT3G20930, AT4G14050, AT5G66520, emb2191, EMB25, GR-RBP3, GR-RBP5, MEF1, MEF29, MEF9, MORF1, MORF2, MORF3, MORF4, MORF6, MORF9,
RIP1, TADA

GO term: base conversion or substitution editing
Any base modification or substitution events that result in alterations in the coding potential or structural properties of RNAs as a result of changes in the base-pairing properties of the modified ribonucleoside(s).
Identifier: GO:0016553
Synonyms: base conversion/substitution editing
Parent terms: is a RNA modification
Child terms with annotated genes: adenosine to inosine editing (3); cytidine to uridine editing (24)
